# GAL80 (transcription regulator GAL80)

Organism: Saccharomyces cerevisiae
Source: TFLink, small-scale evidence

Targets (2):
- GAL1 (galactokinase): array technology/partial DNA sequence identification by hybridization,chromatin immunoprecipitation array,northern blot,tag visualisation by enzyme assay [Yeastract]; PMID 15343339, 20385592, 1915298, 24170807, 20135317
- GAL2 (galactose permease GAL2): array technology/partial DNA sequence identification by hybridization,northern blot [Yeastract]; PMID 1915298, 20385592, 24170807
